Gene set: Nitrendipine
Species: Homo sapiens
Database: Harmonizome dataset DrugBank Drug Targets
Link: http://www.drugbank.ca/drugs/DB01054
Set type: drug
Association: protein-drug associations by manual literature curation
Measurement: association by literature curation

Genes (9):
- CACNA2D1 (calcium voltage-gated channel auxiliary subunit alpha2delta 1)
- CACNA1S (calcium voltage-gated channel subunit alpha1 S)
- CACNG1 (calcium voltage-gated channel auxiliary subunit gamma 1)
- CACNA1C (calcium voltage-gated channel subunit alpha1 C)
- CACNA1H (calcium voltage-gated channel subunit alpha1 H)
- CACNA1D (calcium voltage-gated channel subunit alpha1 D)
- CYP3A7 (cytochrome P450 family 3 subfamily A member 7)
- CACNA2D2 (calcium voltage-gated channel auxiliary subunit alpha2delta 2)
- CACNB2 (calcium voltage-gated channel auxiliary subunit beta 2)
